Rhodocybe pseudopiperita: curated Gene Ontology annotations
Source: UniProt-GOA
Evidence codes: ISS sequence or structural similarity

(2E,6E)-farnesyl diphosphate synthase activity (molecular function, GO:0004337)
- ple4 (Geranylgeranyl pyrophosphate synthase): enables, ISS

dimethylallyltranstransferase activity (molecular function, GO:0004161)
- ple4: enables, ISS

geranylgeranyl diphosphate synthase activity (molecular function, GO:0004311)
- ple4: enables, ISS
